GO0002218 activation of innate immune response
Mus musculus, miEAA, miRWalk GO mature

microRNAs (5):
- mmu-let-7e
- mmu-let-7e-5p
- mmu-miR-15a-5p
- mmu-miR-34b-5p
- mmu-miR-425-5p
